maturation of LSU-rRNA from tricistronic rRNA transcript (SSU-rRNA, 5.8S rRNA, LSU-rRNA) (GO:0000463)
Mus musculus, miEAA, GO Annotations indirect mature

microRNAs (55):
- mmu-miR-10a-5p
- mmu-miR-10b-5p
- mmu-miR-1192
- mmu-miR-1195
- mmu-miR-1199-5p
- mmu-miR-129-5p
- mmu-miR-137-3p
- mmu-miR-1896
- mmu-miR-1946a
- mmu-miR-1971
- mmu-miR-1981-5p
- mmu-miR-290a-5p
- mmu-miR-292a-5p
- mmu-miR-298-5p
- mmu-miR-3064-5p
- mmu-miR-3071-5p
- mmu-miR-3082-5p
- mmu-miR-3085-3p
- mmu-miR-3087-3p
- mmu-miR-3089-5p
- mmu-miR-3110-5p
- mmu-miR-3113-5p
- mmu-miR-325-3p
- mmu-miR-329-3p
- mmu-miR-339-5p
- mmu-miR-3470b
- mmu-miR-3472
- mmu-miR-3473c
- mmu-miR-3473d
- mmu-miR-362-3p
- mmu-miR-452-5p
- mmu-miR-466f-3p
- mmu-miR-466g
- mmu-miR-466i-3p
- mmu-miR-466q
- mmu-miR-467f
- mmu-miR-495-3p
- mmu-miR-5101
- mmu-miR-5106
- mmu-miR-5107-5p
- mmu-miR-5119
- mmu-miR-5125
- mmu-miR-546
- mmu-miR-665-3p
- mmu-miR-669c-3p
- mmu-miR-669e-3p
- mmu-miR-674-5p
- mmu-miR-690
- mmu-miR-7013-3p
- mmu-miR-706
- mmu-miR-7078-3p
- mmu-miR-709
- mmu-miR-764-5p
- mmu-miR-804
- mmu-miR-876-5p
